Organism: Candidozyma auris
Source: Gene Ontology annotations
Aspect: biological process
Evidence codes: IEA electronic annotation

Genes annotated directly (1):
- B9J08_002088: acts upstream of or within, IEA

GO term: positive regulation of TORC1 signaling
Any process that activates or increases the frequency, rate or extent of TORC1 signaling.
Identifier: GO:1904263
Synonyms: positive regulation of TORC1 signal transduction; up regulation of TORC1 signal transduction; up regulation of TORC1 signaling; up-regulation of TORC1 signal transduction; up-regulation of TORC1 signaling; upregulation of TORC1 signal transduction
Parent terms: is a positive regulation of TOR signaling; is a regulation of TORC1 signaling
Regulates: positively regulates TORC1 signaling
